Organism: Mus musculus
Source: miEAA, GO Annotations indirect mature

microRNAs (1):
mmu-miR-124-3p

microRNA set: deoxyuridine phosphorylase activity (GO:0047847)
